hsa-miR-4272
Homo sapiens, Harmonizome dataset TargetScan Predicted Conserved microRNA Targets

Link: http://www.targetscan.org/cgi-bin/targetscan/vert_70/targetscan.cgi?mirg=hsa-miR-4272
Set type: microRNA
Association: target gene-microRNA associations predicted using conserved miRNA seed sequences
Measurement: association by computational motif search

Genes (529):
ARPC5, ADAMTS18, PPP2R2C, MOSPD3, IL15, ATPAF1, FCHSD2, LHX1, PBLD, NKIRAS1, MCM2, ZC3HAV1, CCDC9B, NUFIP2, PSMC6, HECTD3, PEBP1, RBSN, DENND4C, UQCRFS1, FCER1A, SMG1, ADAMTS17, SPATS2, ZNF41,
RNPS1, ALDH3A2, DDX55, PTPN20, RFX7, LINC02906, ARFGEF1, PCDHB3, HIVEP1, PJA2, OTUD4, SPINK1, ZBTB43, DLX6, GRIA4, PRICKLE2, RBBP6, ELAVL4, DYRK1A, WAC, SMARCAD1, UBE2K, AFF4, USP33, TAF5,
CPEB4, ELMOD1, SOCS4, SKIDA1, TMEM208, C4orf46, YIPF6, SH2D6, SPRY1, KMT2A, GATA3, CAPRIN1, GSE1, BAZ2A, NRP1, SORBS1, ZBTB11, SRSF7, ABCA13, LHX2, ZNF664, LSM12, TMEM245, RBM27, USP7,
P3H4, BLOC1S6, GAL3ST4, ARHGAP35, SPRING1, BTBD3, XKR6, CPEB2, CTAGE1, ATP2B3, LCMT2, NIP7, CHMP4B, MBD2, FAM168B, RNF139, UBE3C, DEPTOR, CUL4B, CDIN1, ZNF654, CTNNA3, ZFTA, FAM216B, AP4E1,
TTBK2, PPP3R1, RBL2, ORC4, DLD, JAG1, C2CD5, TOM1L1, NEDD4L, CDC23, DNAJA2, LMO3, SH2D4B, THRA, MTR, TSN, PTPRJ, PRRG4, ALPK1, ZNF770, STRN3, HMGB2, PDE4B, PTPRO, ZSCAN30,
HTR2C, WDR44, YAF2, FBXO22, PDCD10, PTK2B, NCOA7, DOK6, TUBB, PPP2R2A, AQP6, NR6A1, AARD, NRCAM, NRIP1, ANKRD44, KDELR2, TMEM64, ARMC8, SLC12A5, TMEM185B, GSPT1, ATAD2B, SRSF1, SIK3,
CPLX1, CDC14B, NCS1, GJA3, PHOX2B, TOGARAM1, ARL5A, DESI2, REV3L, HTR7, FLT1, PFDN4, ZIC5, C5orf15, NR4A1, FNDC3A, C9orf72, PPT1, ANTXR1, TOMM70, EDRF1, NR3C2, SGIP1, ZNF704, ZNF609,
RAB5IF, NAGPA, GOLGA1, SREK1, KPNA4, TGIF2-RAB5IF, MMAB, KLHL15, ADGRG4, OCIAD1, DIP2C, ZNF652, FGF13, ERP44, PTEN, ERRFI1, HOXB3, ZMYND11, TRPS1, PTPRF, FBXL17, RPRD1B, RPS6KA2, RPS6KA6, HSF2BP,
CDK13, PCDHAC2, ZNF367, ITGB8, PCDHA9, NPC2, TENM1, PCDHA3, PCDHA8, PCDHA11, PCDHA5, PCDHA4, PCDHAC1, PCBP4, MBTPS2, PCDHA1, ERO1B, PCDHA13, PCDHA10, PCDHA12, PCDHA6, PCDHA2, PCDHA7, SH2B3, CLDN11,
RNF170, E2F3, AEBP2, HMGA1, GORAB, SUN1, FN3KRP, TGIF2, ZNF280B, MAP3K2, TUB, REEP1, ADCY1, MEGF9, TBL1X, PCDHGA3, PCDHGA1, PCDHGA6, PCDHGA8, PCDHGA7, PCDH18, PCDHGA4, PCDHGB3, PCDHGA5, VAMP7,
PCDHGA2, PCDHGA10, CEP44, PCDHGC4, PCDHGC3, CDC42SE2, PCDHGC5, PCDHGB2, PCDHGB1, PCDHGB7, PCDHGB6, PCDHGB5, PCDHGA12, PCDHGA11, TMF1, PCDHGB4, PCDHGA9, DDX3Y, SYPL2, RCC1, RPL22, LOX, CEP68, ALDH5A1, WWC2,
CAMSAP3, CPD, HNRNPUL1, SLC5A3, STAG2, IRF2BP2, GABRA1, INTS2, ARPP19, SORCS3, PDE10A, RAB12, SINHCAF, SOX14, NPAT, RNF182, OBI1, MYCBP, KANSL1, RPS10, TWF2, BAG4, JUNB, MAP3K13, JPT2,
RORA, BAIAP2, RBMS1, DCUN1D3, BLMH, LPP, ADARB1, TRPM7, KLHL9, RAB2A, SAXO6, GSPT2, RPS6KA3, VCPIP1, RBFOX2, CELF1, EIF4A1, MAK, EP400, DKK3, TTC13, SETBP1, PGF, RGS2, PARP8,
ANXA7, LLPH, RAB9B, EPC2, RPL4, ZNF608, KIT, ZNF655, ST8SIA3, PHF14, DIS3, DAZAP2, GRID1, RELT, NUDT21, PUM1, MAPK1IP1L, DDX3X, PDIA6, ZFHX4, AGPS, ANP32E, MAGOHB, EPHA5, ILRUN,
ERLIN2, PECAM1, GPATCH8, FLRT2, MYBL1, SLC1A2, LRRC4, TDRD6, CARD11, CACNA1I, RTCA, ELAVL2, HIGD1A, KLF12, SMARCA2, F5, DENND5B, PPP1CA, FOXD2, LDLRAP1, SLC5A12, QTMAN, TTC9, MYT1L, SFRP1,
TMEM108, REPS2, SPRED1, TXLNG, SOX10, CREBZF, CLDN2, GCNT2, SETD7, CHD1, CHRNE, SMAD4, CADM2, SLC71A1, CCNT2, SF1, CECR2, DEK, SLC12A2, SNTB1, MED14, SFMBT2, BET1, AP1S3, PTPN5,
CRIM1, GFPT1, TMEM63C, TET3, PCGF2, JPH1, MAB21L1, DCAF10, RSU1, DAZAP1, KLF8, CD47, CHD7, ATXN3, OSBPL2, ZNF362, TMEM135, LINC03122, ABI3, ANGPTL1, ARHGAP26, TLE3, GALNT16, FGFBP3, RANBP2,
TOB2, KRIT1, HOXA3, CEP350, FZD3, TRAPPC8, ENOX2, MBNL1, MAP2, OXNAD1, FAR1, ANKS4B, MAP3K20, BCR, UBL3, GLG1, KCMF1, ENAH, HNRNPU, TTC28, MIER3, USP25, PRPF40A, ZNF24, SOX6,
SOS1, HYCC2, SHOX2, SSX2IP, QKI, WNK1, TMEM182, TEX261, SBNO1, SNTB2, USP24, BMPR2, SSH2, ATP6V1C1, BACH2, CTTNBP2NL, TP53INP2, FRAT1, ZFAND5, TPM3, NABP1, CNOT6L, UBN2, REST, SLC25A36,
CDC50A, CRISPLD1, AGFG1, CBFA2T2, GGA2, FLG2, ENTPD1, ONECUT2, EIF4E3, BCL11B, ULK2, XRRA1, DNAAF9, DIP2B, DGCR2, TCEANC2, SRSF12, UNC5C, YOD1, RCOR1, ZNF275, IGF2BP1, DRP2, TOR1AIP2, FBXO28,
MCTS1, IPCEF1, TNS1, PTAR1, TMEM26, SEMA3A, TNPO1, SRCIN1, DCUN1D5, SRSF3, CREB1, SEL1L, IL6ST, LARP4B, VAPB, PDK3, DGKB, RNF144B, FZD5, TANC2, NFAT5, PURA, LIN7C, PLXNA1, ANKRD28,
HNRNPA3, ATP2B2, ZIC4, XIAP
